# spermatogenic failure 52

Organism: Xenopus tropicalis
Source: Alliance of Genome Resources disease annotations
Evidence codes: IEA electronic annotation

A spermatogenic failure that is characterized by non-obstructive azoospermia resulting from meiotic arrest at the spermatocyte stage that has material basis in homozygous or compound heterozygous mutation in C14orf39 on chromosome 14q23.1.

Associated genes (1):
- six6os1 (six6 opposite strand transcript 1): implicated via orthology, IEA based on C14orf39 (Hsa)

Identifier: DOID:0112270
Synonyms: SPGF52
Parent terms: is a autosomal recessive disease; is a spermatogenic failure; is a azoospermia
